Organism: Homo sapiens
Source: ChEA3 tissue library, skin
Content: genes co-expressed with the factor in samples of this tissue

Co-expressed genes (300):
CRY2 EPHB6 ZBTB7B RXRA RAPGEFL1 VIPR1 KCTD15 PER1 EFNA3 PKP1 SH3GLB2 CDC42BPG TRIM29 FGFR3 KIFC2 KRT1 RAB40C NGEF PPFIA3 PLA2G4F ANO9 IFFO2 WNT4 BNIPL LDB1
SACK1G PLEKHN1 FOXN1 MFSD2A CEBPA ALDH3A2 TSNARE1 DNAJB2 EVPL RALGDS NEURL1B SEPTIN5 ADAM15 ARHGEF4 PKP3 SERPINA12 KLF13 LTBP4 ARHGAP40 CYP4F12 CALCOCO1 ACAP3 NOP53 PPP1R13L NHSL3
ALS2CL RARG NR1D1 IL17RC CARMIL3 ANKRD35 KRT10 MAPK13 THEM5 DMKN HS3ST6 PLEKHG5 LY6D HR IL34 KLF4 ULK3 CALML5 CELSR2 ANO8 CDHR1 PPL BRD1 C1orf21 CASZ1
MINK1 CAMSAP3 LORICRIN IMPA2 JUP MAP3K6 SLURP1 KCNK7 VPS51 EFS PAK6 RGL2 YBX3 TENT5B MYCL GRAMD4 EPN2 EPS8L2 ARHGEF10L SUN1 ARHGEF37 CA12 MIB2 HIP1R SLC6A9
SPSB3 KRT2 TOM1L2 LGALS7B SH3RF2 DGCR2 LAD1 AQP1 LMNTD2 PLD2 SEMA4A ZNF750 USH1G ZBTB7C ARHGAP27 MMRN2 CTDSPL SEPTIN8 CHP2 KREMEN1 TRPV6 PTK6 SACK1C CRIP2 PHYHIP
PITPNM3 KRT78 ULK1 NOTCH3 IL37 AC007325.2 GRK2 ASPRV1 ACVR1B CEP170B SPTBN2 ESRP2 TMEM259 BICD2 KLC3 LFNG PARD6G LRP4 ZBTB22 CYP26B1 NAPRT ABHD17A STIM1 PLCH2 LCE2B
TPPP3 LIMK2 B4GALNT3 ZNF385A HDAC5 TGM5 WNT3A ALDH3A1 KPLCE DLL1 SYTL1 LYPD3 AHNAK2 CXCL14 TMEM184A CLDN1 CNOT12 TPPP KDM5C DEGS1 SYT8 TRIM47 ISM1 TINCR BAIAP2
DOCK6 TMEM79 PARD3 TNFRSF18 SMARCD2 TOLLIP ATG16L2 FAM193B ACKR1 EPHB3 DUOX1 NKD2 ATG9B ETS2 TNK2 OPLAH DEF6 OTOP3 ALDH2 ABLIM2 TXNIP CIRBP CCDC3 GJB3 COL17A1
HSD11B2 PNPLA7 IL36R ADGRF4 DEGS2 ARHGEF5 CES4A CBX7 JAG2 WDTC1 SACK1H IL22RA1 RALBP1 IL20RA PGAP3 BICDL1 LTB4R2 DCST2 EIF4H MAPRE3 FOXO4 NECTIN1 MKNK2 KLK11 WASF2
MOB2 THBD SEMA3F VAV3 DUOXA1 CFD PER3 H6PD SACK1F SDR16C5 PLXNB1 SCRIB FHIP1B NOTCH1 MARK2 PLVAP RP11-81M19.3 CH507-42P11.8 LCE1C BSPRY BTG1 RAB5B DSP AQP5 PIM1
IRX4 GATA3 MYH14 ANXA8L1 GPRIN2 LSP1 LYNX1 ELMO3 CD207 MBD6 PERP RP11-599B13.9 ZDHHC3 DOK4 AL513122.2 BCL2L2 D2HGDH APH1A CCDC120 SUN2 SDC1 MTMR3 REEP4 TLE5 RXRB
ESPN ASAP3 STAT6 DACT2 COL7A1 USF2 SCAP NECTIN4 INAVA ENSA IL17RE VPS37C ITPR3 PPP2R2C CALML3 ENGASE ZSWIM8 ALOXE3 C2CD4D DSC3 RNH1 LMO4 CYB561 ITM2B EEF2K

Transcription factor: TEF (TEF transcription factor, PAR bZIP family member)
